# Carcinoma, Gastrooesophageal

Organism: Homo sapiens
Source: miEAA, HMDD precursor

microRNAs (5):
hsa-mir-141 hsa-mir-505 hsa-mir-223 hsa-mir-200c hsa-mir-99b
